Gene set: abnormality of serine family amino acid metabolism
Species: Homo sapiens
Database: Harmonizome dataset HPO Gene-Disease Associations
Description: An abnormality of a serine family amino acid metabolic process. (Human Phenotype Ontology, HP_0010894)
Link: http://compbio.charite.de/hpoweb/showterm?id=HP:0010894
Set type: phenotype
Association: gene-phenotype associations by mapping disease genes to disease phenotypes
Measurement: association by data aggregation

Genes (18):
ACADM, ALDH4A1, AMT, GCSH, GLDC, GLYCTK, IVD, MCCC2, MMAA, MMAB, MMUT, PCCA, PCCB, PRODH, PSAT1, SLC36A2, SLC6A19, SLC6A20
